# mitochondrial respiratory chain complex II, succinate dehydrogenase complex (ubiquinone) (GO:0005749)

Organism: Caenorhabditis elegans
Source: WormEnrichr library GO Cellular Component AutoRIF
Set type: genes linked to the term through PubMed papers that mention both

Genes (14):
CYTB, daf-16, F48E8.3, frh-1, fum-1, fzo-1, gas-1, icl-1, mdh-1, mev-1, nuo-6, pyr-1, sdha-2, sir-2.1
